Organism: Homo sapiens
Source: ChEA3 tissue library, urinary
Content: genes co-expressed with the factor in samples of this tissue

Co-expressed genes (300):
CCSER1, BNIP3P24, RP11-22C11.1, ZNF91, TRAK1, IKZF2, ZNF682, ATP8B1, BNIP3P8, CRIPTOP5, TBX3, ZNF436, GS1-165B14.2, BRAF, AC006539.3, ZNF440, RP5-1049G16.4, ZNF626, OXR1, ACOX1, RP11-507K12.1, TANC2, AC091492.2, CYP4F12, RP11-255H23.2,
FER1L4, SNX31, PPARG, DHRS2, TMEM154, ADAD1P2, ARFGEF3, BNIP3P10, ZNF107, ACER2, DDI2, AHR, ERV3-1, BNIP3P39, SEMA5A, CENPUP2, CDC42EP3P1, RNF19A, RP11-556O9.4, POF1B, CYP4Z2P, GAREM1, ADAM10, ABRA, ZNF252P,
HECTD2, ARFGEF1, BRWD1P3, ARHGAP32, ZNF321P, DENND2D, OMG, RPS27P1, GTF2I, BNIP3P25, ZNF708, IPO5P1, TOP2B, RP11-995C19.2, DGKH, USP31, ZNF808, SERINC5, ICA1, ZNF66, ACSM6, RP11-420A21.1, SGPL1, RP11-180P8.4, RPL9P30,
HIGD1AP6, RP11-22B10.3, SORL1, TMC7, REL, ZNF680, ZNF439, ACOXL, ZNF846, CROT, RPL37P1, ZNF33A, NDUFS5P1, RABGAP1L, KARS1P1, CD46, PTK2, EHF, SIDT1, ZNF493, CYP19A1, FRG1KP, RP11-269G24.8, GCNT4, ZNF254,
ZNF93, FRY, RP1-315G1.1, RP11-798G7.4, PIK3C2B, DDX18P5, MAP1LC3BP1, RP11-332O19.2, RP1-95L4.2, AP000769.1, ZNF600, TOX3, ZNF562, MAST4, CMYA5, SMG1, ZNF552, VPS13B, ZNF799, PGAP1, POLR2J2, ACP6, ZDHHC20, RP11-533K9.3, ZNF528,
COX6CP14, GAPDHP42, SPDYE16, TBL1XR1, ACSBG1, SAMD12, SLC68A2P, RP11-712L6.8, PCNAP1, INPP4A, SPG11, ZNF33BP1, RP11-307I2.1, SDR42E1, RWDD4P1, RNF128, KB-1562D12.3, IQANK1, PSMD10P1, LCOR, NF1, NIPAL2, RP11-8L18.3, RELCH, BNIP3P40,
KRR1P1, CXADR, ZNF486, FSIP2, NPEPPS, BTBD16, ATF7IP2, SPDYE8, SPATA31G1, ZNF117, RP11-631M21.7, ERBB3, ZNF43, ZNF736, HSPE1P11, APOL4, SLC38A2, TC2N, TIGD1, PPFIBP2, ZMYM2, CTD-2542C24.14, OR7A19P, AC006461.2, MYCL,
B4GALNT2, BNIP3P42, AGO4, DENND4C, ZNF443, AVL9, UBE2FP2, RALGAPA2, SPG7, PTK6, SPICE1, ZNF586, RP11-393I2.2, ZNF75BP, PDE10A, LNPEP, SPIDR, ZNF253, BNIP3P26, KMT2C, LYPD6, SPTSSB, MAPK10, ANKMY1, ST3GAL5,
ZNF561, RP11-351O1.4, ZNF33B, BMP3, POU5F2, SNX14, TET2, SZT2, LIMD1, ACOX3, CTD-2062A1.2, CACNA1D, ZNF662, PCMTD1, ELK4, ARID1B, VPS13D, ZNF160, NIPAL1, ZNF587B, USP34, ZNF320, BRI3BPP1, AC013410.1, SMG1P1,
NAALADL2, ADGB, RP11-123C21.2, RP11-274B21.1, PLA2G2F, SOS1, ZNF700, ENTPD3, NFAT5, LONP2, RNF113B, AP004289.1, RP11-269G24.7, RP11-453N18.1, RP11-705C15.2, CFAP44, AC007000.10, GS1-124K5.2, OSBPL2, BLTP1, RALGAPB, CLCN3, KB-1562D12.2, SPDYE3, AC091069.1,
CYB5R2, NPAS2, ZFP62, MSI2, ANKRD50, RPS15AP34, HLA-DQA1, WDR74, BCAS1, CYP4B1, AC002543.2, RP11-708J19.3, TMEM168, TET3, MAP3K5, RP11-124L9.1, VPS13C, ZKSCAN1, NRBF2P5, RP11-420K14.6, ZNF611, FNTA, NCOA2, PEX13, ITSN2,
IRAG2, LLNLF-18A12.1, ZNF836, SH3TC2, TP53INP1, PRR14L, INPP4B, PFN1P2, LYPD6B, RP11-629O1.3, CD200R1L, TP63, SLX4IP, ATOSA, ZNF823, POGK, VSIG2, RP11-143H17.1, BTF3L4P1, UGT1A13P, RP1-37M3.8, MINDY2, RP11-255H23.5, ACTR3C, FSBP

Transcription factor: ZNF737 (zinc finger protein 737)
